decitabine
Homo sapiens, Harmonizome dataset CTD Gene-Chemical Interactions

Link: http://ctdbase.org/detail.go?type=chem&acc=C014347
Set type: chemical
Association: gene-chemical associations by manual literature curation
Measurement: association by literature curation

Genes (254):
ABCG2 ABT1 ACTA2 ACTN1 ADRA1D AKT1 ALB ALPP ANPEP ANXA2 APAF1 APLP2 APOBEC3B AR ATM ATP5F1B ATR AXL B2M BAX BBC3 BCL2 BCL2L1 BCL2L11 BECN1
BID BIK BIRC2 BIRC3 BIRC5 BMI1 BNIP3 BRCA1 CADM1 CASP3 CASP8 CASP9 CCNB1 CCND1 CD14 CD40 CD80 CD86 CDA CDH1 CDH11 CDK1 CDKN1A CDKN2A CDKN2B
CDX2 CES1 CFLAR CHEK1 CHP1 CKS1B CLDN3 CLIC1 CLTC CLU COL1A1 COX5B CSNK2A1 CSNK2A2 CTAG1B CTCF CTCFL CTLA4 CTNNB1 CYP1B1 DAPK1 DDOST DFFB DNMT1 DNMT3A
DNMT3B EHMT2 EIF2AK2 ELAVL1 EP300 EPCAM EPHA1 EPHA2 ERCC1 ESR1 ESR2 ETS1 FHIT FHL1 FOS FOSL1 FOXP3 FPR1 FSCN1 FUT3 FYN GADD45A GAPDH GJA1 GSTO1
GSTP1 GTF2H1 H2AX H3-4 H4C16 HCK HDAC1 HIF1A HLA-G HLCS HNF1A HNRNPA2B1 HOXB4 HSP90AA1 HSPA8 HSPA9 IBTK ICAM1 IFNA2 IFNB1 IFNG IGFBP7 IL17A IL2 IL6
IL7R IRF7 ITGA1 ITGAM JAK2 JUN JUP KAT2B KDELR1 KLF10 KRAS KRT8 L1RE1 LYZ MAGEA1 MAGEA9 MAP1LC3B MAP3K8 MAPK1 MAPK3 MAPKAPK2 MBD2 MCM4 MCM5 MCM7
MGMT MIR9-1 MKI67 MLH1 MMP2 MMP9 MRE11 MSH2 MT1A MYC NBN NES NFE2L1 NFKB1 NME2 NR3C1 OGG1 PARP1 PCNA PDGFB PDLIM4 PEX19 PGR PKM PLA2G2A
PLAU POLA1 PPIA PRDX6 PRKDC PSMB4 PTEN PTPN6 PTPRK RAB6C RAD51 RAP1GAP RARB RASAL1 RASSF1 RB1 RBP1 RECK RELA RFC4 RPA1 RPL22 RPL4 RPLP0 RRM2B
S100A10 S100A11 S100A2 S100A3 S100A4 S100A6 SEMG1 SERPINB5 SET SFN SFRP2 SIN3A SLC16A1 SLC25A1 SLC28A1 SLC31A1 SMAD2 SMAD3 SMAD7 SOD2 SOX17 SOX30 SP1 SP3 SPARC
SPI1 SRC SRI STAT3 TCF3 TERT TFAP2A TFAP2C TGFB1 TMEM11 TMSB4X TNF TNFRSF18 TNFRSF1B TNFSF10 TP53 TPM3 TPM4 TPT1 TUBB3 VDR VEGFA VHL VIM WWOX
XAF1 XIAP XRCC1 XRCC6
